mkk4
Homo sapiens, Harmonizome dataset GeneRIF Biological Term Annotations

Set type: biological term
Association: gene-biological term associations from literature-supported statements describing functions of genes
Measurement: association by literature curation

Genes (31):
ARRB2, CD36, FLNA, IRF3, JUN, KLF5, MAP2K1, MAP2K3, MAP2K4, MAP2K6, MAP2K7, MAP3K1, MAP3K4, MAP3K5, MAPK1, MAPK10, MAPK12, MAPK13, MAPK14, MAPK3, MAPK8, MAPK9, MAPT, MIR92A1, PLK4,
PPARG, SELENOW, TGFB1, TLR4, TP53, TXN
